Organism: Homo sapiens
Source: Enrichr library HuBMAP ASCT plus B augmented w RNAseq Coexpression
Set type: marker genes of a cell type
Resource: https://hubmapconsortium.github.io/ccf-asct-reporter/

Genes (101):
TRBV6-2 CST7 TRAV19 TBC1D10C CD300A TRBV7-8 MYO1F GZMA IL10RA PARVG GZMK CD5 TRAV12-3 ZAP70 TNFSF8 CD3E TRAC TRBV2 TRAV8-2 BIN2 TRBV19 TRBV6-1 CD247 WAS CD37
CXCR3 TRAV3 TYROBP GIMAP7 CD7 TRAV23DV6 TIPE2 APOBR TRAT1 TRAV9-2 TRBV5-1 CD52 RASAL3 CYTH4 LTB ARHGAP9 SELPLG CD3D TRAV13-1 GIMAP5 CD40LG SLAMF1 PSTPIP1 SIT1 TRBV18
SLA TRAV29DV5 TRBV7-9 LCP2 TRBV9 TRAV8-4 TRAV12-2 CTLA4 ITGAL SIRPG TRBV20-1 CD2 TRBV3-1 CD4 ICOS DOK2 DPEP2 TRBC1 GZMH FOXP3 PIK3R5 UBASH3A HCST CCR5 GIMAP1-GIMAP5
ARHGAP30 TBX21 TRAV4 TRBV29-1 CD53 CCR2 TRBV7-2 PRF1 SASH3 TRBV6-6 TRAV21 GZMB TAGAP TRAV26-1 IL2RB GNLY TRAV12-1 TRAV8-6 CD48 TRAV2 TRBV6-5 NKG7 JAML SNX20 TRAV17
IL2RG

Set: Regulatory Cd4+ T Cell (id:537)
